ZC3H11A
Homo sapiens, miEAA, miRTarBase mature

microRNAs (42):
hsa-miR-144-3p, hsa-miR-4494, hsa-miR-101-3p, hsa-miR-4644, hsa-miR-130b-5p, hsa-miR-4752, hsa-miR-3154, hsa-miR-6805-3p, hsa-miR-1238-5p, hsa-miR-425-5p, hsa-miR-4727-3p, hsa-miR-4499, hsa-miR-5691, hsa-miR-27b-3p, hsa-miR-6857-3p, hsa-miR-122b-5p, hsa-miR-6833-5p, hsa-miR-16-5p, hsa-miR-5192, hsa-miR-335-5p, hsa-let-7b-5p, hsa-miR-129-5p, hsa-miR-140-5p, hsa-miR-2113, hsa-miR-6718-5p,
hsa-miR-6770-5p, hsa-miR-203b-5p, hsa-miR-5010-3p, hsa-miR-503-3p, hsa-miR-6504-3p, hsa-miR-4758-5p, hsa-miR-137-3p, hsa-miR-185-5p, hsa-miR-7847-3p, hsa-miR-1-3p, hsa-miR-4753-3p, hsa-miR-4306, hsa-miR-4460, hsa-miR-4745-5p, hsa-miR-4536-5p, hsa-miR-582-5p, hsa-miR-4481
